Organism: Candida dubliniensis CD36
Source: Gene Ontology annotations
Aspect: cellular component
Evidence codes: IEA electronic annotation

Genes annotated directly (1):
- CD36_03960 (nucleoporin): located in, IEA

Further genes annotated to more specific terms (7):
- ARE2 (sterol acyltransferase)
- CD36_22340 (uncharacterized protein)
- CHO2 (phosphatidylethanolamine N-methyltransferase)
- ERG11 (sterol 14-demethylase)
- KAR2 (Hsp70 family ATPase)
- LRO1 (phospholipid:diacylglycerol acyltransferase)
- OLE1 (stearoyl-CoA 9-desaturase)

GO term: endoplasmic reticulum tubular network
A subcompartment of the endoplasmic reticulum consisting of tubules having membranes with high curvature in cross-section.
Identifier: GO:0071782
Synonyms: ER tubular network
Parent terms: is a endoplasmic reticulum subcompartment
Child terms with annotated genes: cortical endoplasmic reticulum (8)
